Disease: Torrance type platyspondylic dysplasia
Species: Rattus norvegicus
Database: Alliance of Genome Resources disease annotations
Description: An osteochondrodysplasia characterized by decreased ossification of the skull base, disc-like platyspondyly, short thin ribs, hypoplastic pelvis with wide sacrosciatic notches and flat acetabular roof, and short tubular long bones with metaphyseal cupping that has material basis in heterozygous mutation in the COL2A1 gene on chromosome 12q13.11.
Identifier: DOID:0111508
Synonyms: lethal short-limbed platyspondylic dwarfism, Torrance type; lethal skeletal dysplasia; Platyspondylic Chondrodysplasia, Torrance-Luton Type; platyspondylic dysplasia, Torrance-Luton type; Platyspondylic Lethal Skeletal Dysplasia, Torrance Type; Platyspondylic Skeletal Dysplasia, Torrance Type
Parent terms: is a thanatophoric dysplasia
Evidence codes: IEA electronic annotation

Associated genes (1):
- Col2a1 (collagen type II alpha 1 chain): implicated via orthology, IEA based on COL2A1 (Hsa)
